# negative regulation of fat cell proliferation

Organism: Homo sapiens
Source: miEAA, miRPathDB GO Biological process mature

microRNAs (4):
- hsa-miR-203a-3p
- hsa-miR-21-5p
- hsa-miR-30c-5p
- hsa-miR-590-5p
